Okazaki fragment processing involved in mitotic DNA replication
Gallus gallus, Gene Ontology annotations

Any DNA replication, Okazaki fragment processing that is involved in mitotic cell cycle DNA replication.

Identifier: GO:1903461
Synonyms: DNA replication, Okazaki fragment processing involved in DNA replication involved in S phase involved in mitotic cell cycle; DNA replication, Okazaki fragment processing involved in DNA replication involved in S-phase involved in mitotic cell cycle; DNA replication, Okazaki fragment processing involved in mitotic nuclear cell cycle DNA replication
Parent terms: is a DNA replication, Okazaki fragment processing; is a mitotic cell cycle process; part of mitotic DNA replication
Aspect: biological process
Evidence codes: IBA biological aspect of ancestor

Genes annotated directly (1):
- LIG1 (DNA ligase 1): involved in, IBA
